Organism: Homo sapiens
Source: Enrichr library GO Molecular Function 2026
Set type: genes annotated to a Gene Ontology molecular function
Resource: http://www.geneontology.org/

Genes (59):
- SLC38A8 (solute carrier family 38 member 8)
- SLC36A4 (solute carrier family 36 member 4)
- UCP2 (uncoupling protein 2)
- SLC7A7 (solute carrier family 7 member 7)
- SLC36A2 (solute carrier family 36 member 2)
- SLC36A1 (solute carrier family 36 member 1)
- SLC43A2 (solute carrier family 43 member 2)
- SLC38A11 (solute carrier family 38 member 11)
- CTNS (cystinosin, lysosomal cystine transporter)
- SLC15A4 (solute carrier family 15 member 4)
- SLC25A26 (solute carrier family 25 member 26)
- SLC1A7 (solute carrier family 1 member 7)
- SLC38A4 (solute carrier family 38 member 4)
- SLC7A11 (solute carrier family 7 member 11)
- SLC1A5 (solute carrier family 1 member 5)
- SLC38A3 (solute carrier family 38 member 3)
- SLC7A1 (solute carrier family 7 member 1)
- SLC25A45 (solute carrier family 25 member 45)
- SLC3A1 (solute carrier family 3 member 1)
- SFXN1 (sideroflexin 1)
- SLC38A9 (solute carrier family 38 member 9)
- SLC6A7 (solute carrier family 6 member 7)
- SLC25A2 (solute carrier family 25 member 2)
- SFXN3 (sideroflexin 3)
- SLC7A3 (solute carrier family 7 member 3)
- SLC17A8 (solute carrier family 17 member 8)
- SLC47A1 (solute carrier family 47 member 1)
- SLC38A6 (solute carrier family 38 member 6)
- SLC25A18 (solute carrier family 25 member 18)
- SLC7A9 (solute carrier family 7 member 9)
- SLC16A10 (solute carrier family 16 member 10)
- SLC25A15 (solute carrier family 25 member 15)
- SLC1A2 (solute carrier family 1 member 2)
- SLC25A22 (solute carrier family 25 member 22)
- SLC22A2 (solute carrier family 22 member 2)
- SLC1A3 (solute carrier family 1 member 3)
- SLC66A1 (solute carrier family 66 member 1)
- SLC38A10 (solute carrier family 38 member 10)
- SLC38A7 (solute carrier family 38 member 7)
- SLC17A7 (solute carrier family 17 member 7)
- SLC7A6 (solute carrier family 7 member 6)
- SLC7A8 (solute carrier family 7 member 8)
- SLC7A10 (solute carrier family 7 member 10)
- SLC38A1 (solute carrier family 38 member 1)
- SLC1A6 (solute carrier family 1 member 6)
- SLC36A3 (solute carrier family 36 member 3)
- SLC3A2 (solute carrier family 3 member 2)
- SLC7A5 (solute carrier family 7 member 5)
- SLC7A2 (solute carrier family 7 member 2)
- SLC17A6 (solute carrier family 17 member 6)
- SLC38A5 (solute carrier family 38 member 5)
- SLC25A13 (solute carrier family 25 member 13)
- SLC7A13 (solute carrier family 7 member 13)
- SLC6A20 (solute carrier family 6 member 20)
- SLC38A2 (solute carrier family 38 member 2)
- SLC43A1 (solute carrier family 43 member 1)
- SLC25A12 (solute carrier family 25 member 12)
- SLC1A1 (solute carrier family 1 member 1)
- SLC1A4 (solute carrier family 1 member 4)

Gene list: L-amino Acid Transmembrane Transporter Activity (GO:0015179)
